microRNA set: Nkx3-2
Species: Mus musculus
Database: miEAA, TransmiR Transcription factors precursor

microRNAs (2):
- mmu-mir-6236
- mmu-mir-7081
